Organism: Mus musculus
Source: Mouse Genome Informatics, Mammalian Phenotype annotations of single-gene genotypes

Genes whose perturbation gives this phenotype (14):
- Slit3 (slit guidance ligand 3): Slit3<tm1Dor>/Slit3<tm1Dor> PMID:12702769; Slit3<tm1.1Dor>/Slit3<tm1.1Dor> PMID:12702769
- Ednrb (endothelin receptor type B): Ednrb<tm1Ywa>/Ednrb<tm1Ywa> PMID:8001159; Ednrb<tm1.1Yko>/Ednrb<tm1.1Yko> PMID:16801484
- Kit (Kit proto-oncogene receptor tyrosine kinase): Kit<tm1Bpr>/Kit<tm1Bpr> PMID:16061643
- Vipr1: Vipr1<tm1Msod>/Vipr1<tm1Msod> PMID:21697765
- Rfx6 (regulatory factor X, 6): Rfx6<tm1.1(EGFP/cre)Mger>/Rfx6<tm1.1(EGFP/cre)Mger> PMID:20148032
- Cftr (CF transmembrane conductance regulator): Cftr<tm1Cam>/Cftr<tm1Cam> PMID:1355249; Cftr<tm1Unc>/Cftr<tm1Unc> PMID:15246977; Cftr<tm1Unc>/Cftr<tm1Unc> PMID:1380723; 12 more
- Sall1 (spalt like transcription factor 1): Sall1<tm1Mrau>/Sall1<+> PMID:12915476
- Stk11 (serine/threonine kinase 11): Stk11<tm1Tpm>/Stk11<+> PMID:12218179; Stk11<tm1.2Rdp>/Stk11<+> PMID:12226664
- Spry2 (sprouty RTK signaling antagonist 2): Spry2<tm1Ayos>/Spry2<tm1Ayos> PMID:15937482
- Agr2 (anterior gradient 2): Agr2<tm1.1Lex>/Agr2<tm1.1Lex> PMID:23209296
- Hoxa13 (homeobox A13): Hoxa13<Hd>/Hoxa13<Hd> PMID:10569982
- Slc4a4 (solute carrier family 4 (anion exchanger), member 4): Slc4a4<tm1Ges>/Slc4a4<tm1Ges> PMID:17192275
- Apc (APC, WNT signaling pathway regulator): Apc<Min>/Apc<+> PMID:8674041; Apc<tm1.1Tno>/Apc<+> PMID:17989230; Apc<tm1.1Rsmi>/Apc<+> PMID:20176656
- Smad3 (SMAD family member 3): Smad3<tm1Par>/Smad3<tm1Par> PMID:9753318

Phenotype: intestinal obstruction
any impediment, blockage, or reversal of the normal flow of the intestinal contents toward the anus
Identifier: MP:0003270
Parent terms: is a abnormal gastrointestinal motility
Child terms with annotated genes: meconium ileus (1)
